Organism: Homo sapiens
Source: miEAA, miRTarBase mature

microRNAs (138):
hsa-miR-548ac, hsa-miR-7-5p, hsa-miR-20b-5p, hsa-miR-934, hsa-miR-3198, hsa-miR-4796-3p, hsa-miR-6501-5p, hsa-miR-6807-5p, hsa-miR-3182, hsa-miR-3613-3p, hsa-miR-3136-5p, hsa-miR-450b-3p, hsa-miR-744-3p, hsa-miR-769-5p, hsa-miR-5590-3p, hsa-miR-362-3p, hsa-miR-3663-5p, hsa-miR-29c-3p, hsa-miR-375-3p, hsa-miR-431-5p, hsa-miR-4534, hsa-miR-30d-3p, hsa-miR-5580-3p, hsa-miR-5089-5p, hsa-miR-3187-3p,
hsa-miR-548aj-3p, hsa-miR-524-5p, hsa-miR-6514-5p, hsa-miR-4799-5p, hsa-miR-6802-3p, hsa-miR-92b-3p, hsa-miR-4424, hsa-miR-6790-3p, hsa-miR-6821-3p, hsa-miR-5011-5p, hsa-miR-1289, hsa-miR-4682, hsa-miR-222-3p, hsa-miR-548j-3p, hsa-miR-548s, hsa-miR-548ae-3p, hsa-miR-4781-3p, hsa-miR-26a-5p, hsa-miR-3689a-5p, hsa-miR-4309, hsa-miR-6513-5p, hsa-miR-302a-5p, hsa-miR-4439, hsa-miR-4701-5p, hsa-miR-3118,
hsa-miR-548bb-3p, hsa-miR-548am-3p, hsa-miR-6843-3p, hsa-miR-7151-3p, hsa-miR-548ah-3p, hsa-miR-526b-3p, hsa-miR-134-5p, hsa-miR-603, hsa-miR-93-5p, hsa-miR-7703, hsa-miR-6857-3p, hsa-miR-3689b-5p, hsa-miR-619-5p, hsa-miR-6512-3p, hsa-miR-548h-3p, hsa-miR-106b-5p, hsa-miR-4762-5p, hsa-miR-92a-3p, hsa-miR-548d-3p, hsa-miR-30a-3p, hsa-miR-548z, hsa-miR-4325, hsa-miR-138-1-3p, hsa-miR-330-3p, hsa-miR-3689f,
hsa-miR-433-3p, hsa-miR-335-3p, hsa-miR-548aq-3p, hsa-miR-4425, hsa-miR-8082, hsa-miR-4716-5p, hsa-miR-8485, hsa-miR-6835-3p, hsa-miR-367-5p, hsa-miR-548ah-5p, hsa-miR-3147, hsa-miR-924, hsa-miR-759, hsa-miR-6720-5p, hsa-miR-4756-3p, hsa-miR-519d-3p, hsa-miR-3942-3p, hsa-miR-6849-3p, hsa-miR-5697, hsa-miR-192-5p, hsa-miR-3689e, hsa-miR-20a-5p, hsa-miR-95-5p, hsa-miR-1224-3p, hsa-miR-215-5p,
hsa-miR-769-3p, hsa-miR-4423-5p, hsa-miR-30e-3p, hsa-miR-17-5p, hsa-miR-4755-3p, hsa-miR-378a-5p, hsa-miR-32-5p, hsa-miR-607, hsa-miR-766-3p, hsa-miR-106a-5p, hsa-miR-142-5p, hsa-miR-3609, hsa-miR-1208, hsa-miR-3659, hsa-miR-548x-3p, hsa-miR-21-5p, hsa-miR-4303, hsa-miR-520d-5p, hsa-miR-588, hsa-miR-3671, hsa-miR-6131, hsa-miR-26b-5p, hsa-miR-6855-3p, hsa-miR-4789-5p, hsa-miR-4294,
hsa-miR-6848-3p, hsa-miR-6504-3p, hsa-miR-4438, hsa-miR-3919, hsa-miR-1297, hsa-let-7c-3p, hsa-miR-329-3p, hsa-miR-3941, hsa-miR-4513, hsa-miR-3618, hsa-miR-6778-3p, hsa-miR-4435, hsa-miR-4465

microRNA set: FAM126B
